# phosphatidylglycerol transfer activity

Organism: Macaca mulatta
Source: Gene Ontology annotations
Aspect: molecular function
Evidence codes: IEA electronic annotation

Directly binding to phosphatidylglycerol and delivering it either to an acceptor molecule or to a specific location.

Genes annotated directly (1):
- PLTP (phospholipid transfer protein): enables, IEA

Identifier: GO:0140339
Synonyms: phosphatidylglycerol carrier activity
Parent terms: is a phospholipid transfer activity
